# Ganglioside GT3 (d18:0/22:1(13Z))

Organism: Homo sapiens
Source: Harmonizome dataset HMDB Metabolites of Enzymes
Set type: metabolite
Association: protein-metabolite associations by manual literature curation
Measurement: association by literature curation

Genes (39):
PIGG PIGV PIGP CD1B PIGK PIGH GBA2 PIGY GM2A CD1A CD1D GBGT1 PIGB PIGT B3GNT5 PIGQ PIGM CPTP B3GALT5 NPC2 PIGW CD1C PIGS GLTP GLTPD2
PIGA PIGC PLEKHA8 PIGU PIGN GPAA1 PLEKHA8P1 CD1E LBP PIGO PIGL PIGX PIGZ PIGF

Link: http://www.hmdb.ca/metabolites/HMDB12060
